# dendritic tree

Organism: Homo sapiens
Source: Harmonizome dataset COMPARTMENTS Text-mining Protein Localization Evidence Scores
Set type: cellular component
Association: protein-cellular component associations from automated text-mining of biomedical literature
Measurement: association by text-mining

The entire complement of dendrites for a neuron, consisting of each primary dendrite and all its branches. (Gene Ontology, GO_0097447)

Genes (137):
- CALB1 (calbindin 1)
- PVALB (parvalbumin)
- TSPAN5 (tetraspanin 5)
- CALB2 (calbindin 2)
- ARHGAP33 (Rho GTPase activating protein 33)
- BDNF (brain derived neurotrophic factor)
- MARCHF7 (membrane associated ring-CH-type finger 7)
- DLG2 (discs large MAGUK scaffold protein 2)
- RICTOR (RPTOR independent companion of MTOR complex 2)
- ABI3BP (ABI family member 3 binding protein)
- YIF1B (Yip1 interacting factor homolog B, membrane trafficking protein)
- CA4 (carbonic anhydrase 4)
- GRIA4 (glutamate ionotropic receptor AMPA type subunit 4)
- GRIA1 (glutamate ionotropic receptor AMPA type subunit 1)
- CHAT (choline O-acetyltransferase)
- TFAP2B (transcription factor AP-2 beta)
- RTN4RL2 (reticulon 4 receptor like 2)
- GAD1 (glutamate decarboxylase 1)
- GRM1 (glutamate metabotropic receptor 1)
- TH (tyrosine hydroxylase)
- CTBP2 (C-terminal binding protein 2)
- FAT3 (FAT atypical cadherin 3)
- TAC1 (tachykinin precursor 1)
- HCN1 (hyperpolarization activated cyclic nucleotide gated potassium channel 1)
- ETV3 (ETS variant transcription factor 3)
- PAPOLB (poly(A) polymerase beta)
- MAP2 (microtubule associated protein 2)
- DTNA (dystrobrevin alpha)
- CACNA2D2 (calcium voltage-gated channel auxiliary subunit alpha2delta 2)
- KCNC3 (potassium voltage-gated channel subfamily C member 3)
- KCNIP2 (potassium voltage-gated channel interacting protein 2)
- SDF4 (stromal cell derived factor 4)
- GAD2 (glutamate decarboxylase 2)
- PPP1R9B (protein phosphatase 1 regulatory subunit 9B)
- NGF (nerve growth factor)
- DCX (doublecortin)
- RELN (reelin)
- TRIM44 (TRIM family member 44)
- SLC4A10 (solute carrier family 4 member 10)
- NPY (neuropeptide Y)
- OPN4 (opsin 4)
- SYNGAP1 (synaptic Ras GTPase activating protein 1)
- YIPF5 (Yip1 domain family member 5)
- UNC5C (unc-5 netrin receptor C)
- MSTO1 (misato mitochondrial distribution and morphology regulator 1)
- LRRC4C (leucine rich repeat containing 4C)
- CYP46A1 (cytochrome P450 family 46 subfamily A member 1)
- LRRC4 (leucine rich repeat containing 4)
- RORA (RAR related orphan receptor A)
- FEZF2 (FEZ family zinc finger 2)
- SST (somatostatin)
- CSPG5 (chondroitin sulfate proteoglycan 5)
- CUX2 (cut like homeobox 2)
- PDE10A (phosphodiesterase 10A)
- NTNG2 (netrin G2)
- KALRN (kalirin RhoGEF kinase)
- SLC17A6 (solute carrier family 17 member 6)
- SACS (sacsin molecular chaperone)
- OPLAH (5-oxoprolinase, ATP-hydrolysing)
- SYP (synaptophysin)
- ACHE (acetylcholinesterase (Yt blood group))
- LRCH4 (leucine rich repeats and calponin homology domain containing 4)
- FOXG1 (forkhead box G1)
- TAP1 (transporter 1, ATP binding cassette subfamily B member)
- EMX1 (empty spiracles homeobox 1)
- GPHN (gephyrin)
- RIMS2 (regulating synaptic membrane exocytosis 2)
- NPS (neuropeptide S)
- RORB (RAR related orphan receptor B)
- SON (SON DNA and RNA binding protein)
- LPAR1 (lysophosphatidic acid receptor 1)
- POMT1 (protein O-mannosyltransferase 1)
- KCNC4 (potassium voltage-gated channel subfamily C member 4)
- CACNA1C (calcium voltage-gated channel subunit alpha1 C)
- OPHN1 (oligophrenin 1)
- TBR1 (T-box brain transcription factor 1)
- LSAMP (limbic system associated membrane protein)
- SNX17 (sorting nexin 17)
- CRH (corticotropin releasing hormone)
- COX5A (cytochrome c oxidase subunit 5A)
- PTN (pleiotrophin)
- CCK (cholecystokinin)
- RASGRF1 (Ras protein specific guanine nucleotide releasing factor 1)
- NTM (neurotrimin)
- HPCA (hippocalcin)
- CELSR3 (cadherin EGF LAG seven-pass G-type receptor 3)
- NGFR (nerve growth factor receptor)
- CA13 (carbonic anhydrase 13)
- SCGN (secretagogin, EF-hand calcium binding protein)
- PTF1A (pancreas associated transcription factor 1a)
- NXN (nucleoredoxin)
- SPTBN2 (spectrin beta, non-erythrocytic 2)
- NTF3 (neurotrophin 3)
- NTF4 (neurotrophin 4)
- SHKBP1 (SH3KBP1 binding protein 1)
- ICAM5 (intercellular adhesion molecule 5)
- SEMG1 (semenogelin 1)
- FOXD3 (forkhead box D3)
- PORCN (porcupine O-acyltransferase)
- GADD45G (growth arrest and DNA damage inducible gamma)
- DCPS (decapping enzyme, scavenger)
- TRPC3 (transient receptor potential cation channel subfamily C member 3)
- ASMT (acetylserotonin O-methyltransferase)
- ACD (ACD shelterin complex subunit and telomerase recruitment factor)
- CABP1 (calcium binding protein 1)
- SETD7 (SET domain containing 7, histone lysine methyltransferase)
- UNK (unk zinc finger)
- KLF6 (KLF transcription factor 6)
- LGALS4 (galectin 4)
- CDC42 (cell division cycle 42)
- CRHR2 (corticotropin releasing hormone receptor 2)
- CTNND2 (catenin delta 2)
- B4GALNT1 (beta-1,4-N-acetyl-galactosaminyltransferase 1)
- AFG3L2 (AFG3 like matrix AAA peptidase subunit 2)
- EBF1 (EBF transcription factor 1)
- NTS (neurotensin)
- PNMT (phenylethanolamine N-methyltransferase)
- RAMP1 (receptor activity modifying protein 1)
- GRM5 (glutamate metabotropic receptor 5)
- NDUFB11 (NADH:ubiquinone oxidoreductase subunit B11)
- SYN1 (synapsin I)
- SDC3 (syndecan 3)
- SLC1A6 (solute carrier family 1 member 6)
- CD177 (CD177 molecule)
- CNTF (ciliary neurotrophic factor)
- ATXN1 (ataxin 1)
- MNX1 (motor neuron and pancreas homeobox 1)
- VIP (vasoactive intestinal peptide)
- CUX1 (cut like homeobox 1)
- SLC12A1 (solute carrier family 12 member 1)
- SLC17A7 (solute carrier family 17 member 7)
- GRM7 (glutamate metabotropic receptor 7)
- YWHAE (tyrosine 3-monooxygenase/tryptophan 5-monooxygenase activation protein epsilon)
- MECP2 (methyl-CpG binding protein 2)
- NPAT (nuclear protein, coactivator of histone transcription)
- GRIN2B (glutamate ionotropic receptor NMDA type subunit 2B)
- RIMS1 (regulating synaptic membrane exocytosis 1)
